Ehlers-Danlos syndrome kyphoscoliotic type 2
Xenopus laevis, Alliance of Genome Resources disease annotations

An Ehlers-Danlos syndrome that is characterized by severe muscle hypotonia at birth, progressive scoliosis, joint hypermobility, hyperelastic skin, myopathy, sensorineural hearing impairment, and normal pyridinoline excretion in urine and that has material basis in homozygous or compound heterozygous mutation in the FKBP14 gene on chromosome 7p15.

Identifier: DOID:0080735
Synonyms: EDSKMH; EDSKSCL2; Ehlers-Danlos syndrome with progressive kyphoscoliosis, myopathy, and hearing loss
Parent terms: is a autosomal recessive disease; is a muscular disease; is a Ehlers-Danlos syndrome; is a Hearing Loss; is a Kyphoscoliosis
Evidence codes: IEA electronic annotation

Associated genes (1):
- fkbp14.L (FKBP prolyl isomerase 14 L homeolog): implicated via orthology, IEA based on FKBP14 (Hsa)
